Organism: Homo sapiens
Source: ChEA3 tissue library, brain
Content: genes co-expressed with the factor in samples of this tissue

Co-expressed genes (300):
CTB-63M22.1 RPL10A ZNF90 IGDCC3 RP11-621K7.1 RPS17 RPS13 RPS21 RP11-452G18.2 RPL22 RPL36 RPL11 YBX1 RPS2 RPL7A AC006386.1 AC012005.1 RPS16 RP11-36C20.1 RPS7 FGFBP3 RANBP1 RPL13 AC016739.2 SNRPF
AC090498.1 RPL35 RPL12 CENPV NACA RPL38 RPL24 ANP32B IGF2BP1 RPSA FAM110A RPL12P38 AC000089.3 AC010970.2 RPS10 RPL28 TMA7 TSPAN18 PHKBP2 POU3F2 RP11-864N7.2 RPS20 LA16C-2F2.5 RPS26 TRBV23OR9-2
RPL35A SLC25A1P2 RPS29 RP11-402P6.2 RP11-314A20.1 FTH1P9 RPS27P18 RP11-1113L8.7 RPL32 RP11-63K6.5 IGHV2OR16-5 OR4A11P TRBV24OR9-2 AC018738.2 TRBV22OR9-2 RPL17-C18orf32 TRBV25OR9-2 RP11-160C18.4 FBL RP11-793L10.1 USP9YP17 RP11-349F21.1 DUSP21 RP11-638D14.1 MTND6P1
CH17-60O17.1 RP11-228O6.2 RP11-226F19.1 NIP7P1 AC006366.3 RP11-575M4.1 RP11-448N3.1 AC007967.4 TRAJ50 RP11-864G5.7 RP11-552J9.11 AC009237.6 IGLV3-7 AC009237.13 RPS28P8 IGLC4 OR51H2P RP1-197O17.3 USP9YP33 RP11-554D15.2 RP11-324E6.4 AC004386.3 RP11-17E15.1 RPP40P2 PPBPP1
LL22NC03-84E4.13 TRAJ59 AP1S2P1 H2AX RP11-539E17.3 RP1-232L22__A.1 CTD-3073N11.7 CTD-2351A8.1 RP11-427G18.1 RP1-81D8.6 RP11-338N12.1 CSF2RBP1 MTND5P34 RP11-643N23.1 RPL18AP17 OR51A2 RP11-338I24.1 RPL22P5 CTD-2206N4.1 RP11-23A22.1 ELOCP15 ELOCP8 IGLVIV-66-1 TOMM22P2 RP11-225B17.1
BTG4P1 IGLJ5 RP11-313I2.6 NDUFA5P8 USP9YP15 IGKV1OR2-11 IGKV1OR2-9 RP11-541G7.4 MAGEB5 RP11-118E9.1 RP11-700E23.3 KLF3P2 CDY2B TRAJ45 RP13-34L8.7 TAAR7P RP11-397K18.1 RP11-134N8.2 XXBAC-BPG299F13.15 RP11-776A13.4 RP11-683L23.6 ZNF861P IGLVI-20 AC006070.12 IGLJ6
CTD-2358C21.2 CH17-60O17.4 RP11-510N19.3 RPL37P21 RP11-373F14.1 RP11-373F14.2 LL22NC03-48A11.14 RP5-1014O16.9 AC114755.2 RP11-485B17.12 RP11-196I18.2 SPRR2C TRAPPC2P4 RP1-300I2.3 RP11-429G17.2 RP11-499P1.1 RP11-221H10.1 RP11-421N10.1 AC006445.1 IGLV3-26 GS1-466O4.2 IGLV3-6 RP11-507A3.1 RP11-183E24.1 RP5-1004I9.2
RP11-467L19.6 RP4-813F11.3 SSX14P IGHV3-54 RP1-43O17.2 RFPL4AP7 RAB9AP1 RAB9AP3 IGKV2D-36 RP11-557C9.3 IGLJ4 RP11-417P24.1 RP11-561G1.3 OR5BN1P OR4R2P RP11-744J10.2 RP11-677O4.5 RP11-147B8.3 RP11-163I18.2 RPL35AP12 DNAJC19P3 AC078974.2 ENPP7P13 DASS-397D15.5 IGKV2-4
SLC2AXP1 IGHV1-14 IGHVII-65-1 LCE3B RP5-1193P9.2 LLNLF-191E4.2 RP11-552E4.4 MTND1P7 TSPY21P RP11-1437A8.2 PRR20FP RPL7AP13 TSPY16P RP11-395E19.5 LL22NC03-24A12.8 RP11-651H2.1 CTD-2200P10.3 RP1-249C1.1 KRT18P53 IGHD2OR15-2A IGHD2OR15-2B AC005042.1 AC006499.9 AC008622.1 AC010518.2
AC011380.1 AC012363.1 AC016734.1 AC022210.1 AC026449.1 AC055866.1 AC063956.1 AC063956.2 AC069499.1 AC073130.2 AC098784.1 AC104581.1 AC105009.1 AL135842.1 AL138751.1 AL158839.1 AL162426.1 AL356135.1 AP001888.1 CH17-184J24.5 CR759815.1 CR847794.1 CT476828.15 CT476828.7 CT476828.8
GU182339.12 GU182339.6 GU182343.5 GU182347.12 GU182352.6 GU182354.3 GU182354.5 GU182358.3 IGHD1-1 IGHD1-14 IGHD1-20 IGHD1-26 IGHD1-7 IGHD1OR15-1A IGHD1OR15-1B IGHD2-15 IGHD2-2 IGHD2-21 IGHD2-8 IGHD3-16 IGHD3-22 IGHD3-3 IGHD3-9 IGHD4-11 IGHD4-17
IGHD4-23 IGHD4-4 IGHD4OR15-4A IGHD4OR15-4B IGHD5-12 IGHD5-18 IGHD5-24 IGHD5-5 IGHD5OR15-5A IGHD5OR15-5B IGHD6-13 IGHD6-19 IGHD6-25 IGHD6-6 IGHD7-27 IGHVIII-22-2 MICG NMTRS-TGA3-1 RP1-66C13.2 RP11-145M9.2 RP11-157B13.10 RP11-324E6.8 RP11-467N20.8 RP4-655C5.7 RP6-166C19.18

Transcription factor: SOX1 (SRY-box transcription factor 1)
